hsa-miR-23c
Homo sapiens, ENCORI (starBase), predicted sites supported by Argonaute CLIP-seq

Targets (1135):
ABCA5, ABI2, AC005324.3, AC068896.1, AC091551.1, AC092329.3, AC118553.2, AC244197.3, ACAP2, ACER3, ACTN2, ACVR1C, ACVR2B, ADAM10, ADAM19, ADAM22, ADAM9, ADAMTS9, ADCY1, ADD3, ADGRL3, ADGRL4, ADH5, ADNP, AEBP2,
AEN, AFDN, AFF1, AFF4, AGAP1, AGO2, AKAP11, AKAP12, AKIRIN1, ALDH1A1, ALMS1, AMFR, ANKFY1, ANKHD1, ANKRD50, ANKRD52, ANO5, ANP32B, ANXA2, APAF1, APOLD1, APPBP2, ARHGAP20, ARHGAP5, ARHGEF5,
ARID3B, ARL10, ARL14EP, ARL6IP1, ARL8B, ARMC1, ARNT2, ARPP19, ARRDC3, ARRDC4, ASF1A, ASH1L, ASNS, ATAD1, ATE1, ATG2B, ATMIN, ATP11B, ATP11C, ATP2B2, ATP2C1, ATP6V1B2, ATP6V1C1, ATP6V1E1, ATP8A1,
ATRN, ATXN7, ATXN7L3, ATXN7L3B, AUH, AUTS2, AVL9, AZIN1, B4GALT5, B4GALT6, B4GAT1, BAZ2B, BBX, BECN1, BET1, BICD2, BLCAP, BLM, BLTP1, BMP2K, BNIP2, BNIP3L, BORCS7, BPNT2, BRWD1,
BTBD1, BTBD3, BTBD8, BTLA, C11orf58, C12orf76, C17orf58, C1QL3, C2orf69, C3orf38, C3orf52, C5orf15, C6orf62, C8orf58, CA2, CACNB2, CACUL1, CADM3, CALCRL, CAMK2N1, CAMSAP2, CAPRIN1, CARD8, CASD1, CASP3,
CASP7, CBFA2T2, CBX5, CCDC138, CCDC28A, CCDC32, CCDC71L, CCK, CCND1, CCNG1, CCNL1, CCNT2, CCSAP, CCZ1, CD109, CD55, CD69, CD93, CDC50B, CDIN1, CDS2, CEBPA, CELF1, CELF2, CEMIP2,
CEP350, CFL2, CGGBP1, CHD7, CHL1, CHML, CILK1, CKAP4, CLASP2, CLCN3, CLDN12, CLK3, CMIP, CNN2, CNNM2, CNOT2, CNOT4, CNOT6L, CNOT8, CNTN1, COL4A5, COL6A1, COL6A3, COL7A1, COQ7,
CPD, CPEB2, CPEB3, CPEB4, CPNE3, CPOX, CPSF4, CPSF6, CREBBP, CREBZF, CRISPLD1, CRTAP, CSNK2A1, CTCF, CTDNEP1, CTNNBIP1, CTNND2, CTR9, CUX1, CXCL12, CYBRD1, CYP51A1, DAPK1, DCBLD2, DCLK1,
DCP2, DCUN1D1, DCUN1D3, DCUN1D4, DCUN1D5, DDAH1, DDX3X, DDX3Y, DDX47, DDX5, DENR, DEPDC1, DHX15, DIRAS2, DNAJB4, DNAJB6, DNAJC11, DNAJC12, DNAJC30, DNAJC6, DOK6, DPY19L4, DTNA, DUSP5, DYRK1A,
DYRK2, DZIP3, EBF3, ECHDC1, EEA1, EEF1AKMT2, EEIG2, EFNA5, EGLN2, EIF1, EIF1AD, EIF2A, EIF2B4, EIF3F, EIF4EBP2, ELAVL1, ELAVL2, ELF2, ELF4, ELOA, ELOVL5, EML4, EMSY, ENC1, ENO2,
ENPP4, ENPP5, EOGT, EPAS1, EPG5, EPN1, EPS15, ERBB4, ERBIN, EREG, ERI1, ERLIN2, ERO1A, ESRRG, ETNK1, EXOC1, EXOC5, F2R, FAM107B, FAM120A, FAM120AOS, FAM169A, FAM222B, FAM234B, FASTKD3,
FAT3, FBN1, FBN2, FBXO10, FBXO11, FBXO32, FDFT1, FDX1, FGD4, FGF12, FGF7, FIGN, FKBP5, FLVCR1, FMNL2, FMR1, FNBP1L, FNIP1, FNIP2, FNTA, FOXB1, FOXJ3, FOXK1, FOXL2, FOXN2,
FRAT2, FRK, FRYL, FSD1L, FUBP3, FUCA1, FUT4, FZD3, FZD5, G3BP1, G3BP2, GALNT1, GCC2, GCNT4, GFOD1, GFPT1, GFRA1, GGA3, GHITM, GIMAP7, GJA1, GLCE, GLO1, GLS, GLYR1,
GNAI3, GNPDA1, GOLM1, GOPC, GPBP1, GPR180, GPRC5B, GPSM1, GRIK2, GRK2, GSK3B, GTF3C4, GUCY1B1, GXYLT1, H3-3B, HAPSTR1, HAS2, HAUS6, HDAC2, HDDC2, HDGFL3, HEATR5A, HEBP1, HELZ, HEXIM1,
HHIP, HIC1, HIPK1, HIPK2, HIPK3, HIVEP2, HMGB2, HMGCS1, HMGN3, HMGXB4, HNRNPA2B1, HNRNPDL, HNRNPF, HNRNPU, HOXA3, HOXC11, HOXC4, HOXD10, HS6ST2, HS6ST3, HSDL1, HSP90B1, HSPA12A, HSPA13, HSPH1,
HTT, HYCC2, ICMT, IDH1, IDS, IL11, IL1RAP, IL21R, IL6R, INHBE, INO80D, INPP5A, IPCEF1, IPMK, IPO5, IPO8, IPPK, IQGAP2, IREB2, IRF2, ITGA1, ITSN1, JAG1, JAK1, JAM3,
JARID2, JAZF1, JCAD, JMJD1C, KBTBD8, KCNAB1, KCNK5, KCTD12, KDM4A, KDM7A, KIF1B, KITLG, KLF10, KLF12, KLF3, KLF5, KLHL12, KLHL15, KLHL24, KLHL5, KMT2C, KMT2D, KMT5A, KPNA1, KPNA4,
KPNA5, KPNB1, LAMP1, LAMTOR1, LASP1, LBR, LCOR, LDHB, LHFPL2, LIFR, LIMK2, LIN28B, LMNB1, LONRF2, LPAR1, LPGAT1, LPP, LRCH1, LRCH2, LRIG1, LRPPRC, LRRC4, LRRC8C, LRRTM4, LSAMP,
LUC7L3, MACF1, MADD, MAML1, MAN1A2, MAP2K4, MAP3K1, MAP3K2, MAP3K20, MAP3K21, MAP3K3, MAP3K5, MAP4, MAP4K3, MAP4K4, MAP7D1, MAPK10, MAPK14, MAPRE1, MARCHF5, MARCKS, MARCKSL1, MAT2A, MBLAC2, MBNL1,
MBOAT2, MBTD1, MCFD2, MCM4, MDFIC, MDM2, MED13L, MED4, MEF2A, MESD, MET, METTL3, MEX3C, MFAP3L, MFHAS1, MGA, MIA2, MICU3, MIDEAS, MIDN, MIER3, MIGA1, MINDY2, MMGT1, MOB1B,
MOGS, MRC1, MRC2, MRPL35, MRPS35, MRS2, MSI2, MSL1, MSL2, MSMO1, MTERF1, MTERF4, MTF1, MTMR9, MTUS1, MYCT1, MYL12B, MYNN, MYO9A, N4BP1, N4BP2L1, N4BP2L2, NAA15, NAA50, NACC1,
NACC2, NAF1, NAP1L3, NAP1L5, NCBP1, NCOA1, NCOA2, NCOA6, NDC1, NDFIP2, NDST1, NDUFA2, NDUFA5, NDUFC1, NEDD4, NEFL, NEK6, NEK7, NFE2L2, NFIA, NFIB, NHLRC2, NIN, NIPSNAP2, NLGN1,
NLK, NOAZFP, NOL4, NOL4L, NPM1, NPR3, NR6A1, NRGN, NRXN1, NRXN3, NSD2, NT5DC3, NTRK3, NUAK2, NUCKS1, NUDCD2, NUDT21, NUDT3, NUFIP2, NUP50, NUS1, OBI1, OGT, OLA1, ONECUT2,
OPALIN, ORMDL1, OSBPL8, OTUB1, OTUD4, OXCT1, PAK2, PAK6, PALLD, PALS1, PANK3, PAPOLG, PARD6B, PAX5, PAXBP1, PBRM1, PBX1, PCDHA1, PCDHA10, PCDHA11, PCDHA12, PCDHA13, PCDHA2, PCDHA3, PCDHA4,
PCDHA5, PCDHA6, PCDHA7, PCDHA8, PCDHA9, PCDHAC1, PCDHAC2, PCLO, PCMTD2, PDCD4, PDE4B, PDE7A, PDE8A, PDE8B, PDGFA, PDIA6, PDK4, PDPK1, PEAR1, PEX2, PEX5L, PFKFB4, PGAP1, PGRMC2, PHACTR2,
PHLDA1, PIGS, PIGY, PIK3C2A, PIK3R3, PIP4K2B, PITPNA, PJA2, PKDCC, PKIA, PKP2, PKP4, PLAU, PMAIP1, PNISR, PNMA1, PNMA2, PNN, PNRC1, PNRC2, POGZ, POLR1F, POM121, POM121C, POU2F1,
POU3F3, PPAT, PPFIA2, PPFIBP1, PPIF, PPM1A, PPM1D, PPP1CB, PPP1R12A, PPP1R3C, PPP2R5E, PPP6C, PRDM1, PRDM2, PRDX3, PRELID3B, PREP, PRKAR1A, PRKCE, PRKCSH, PRKD3, PRLR, PRMT6, PROSER1, PRR14L,
PRRG1, PRRG4, PRTG, PSD3, PTAR1, PTBP3, PTEN, PTGER4, PTK2B, PTP4A2, PTPN11, PTPN14, PTPN4, PTPRB, PUDP, PUM2, PURA, PURB, PWWP2A, PXDN, PYURF, QKI, QSER1, QSOX2, RAB11FIP2,
RAB2A, RAB35, RAB39B, RAB3C, RAB3GAP1, RAB3IP, RAB4B-EGLN2, RAB6B, RAB8B, RACGAP1, RAD21, RAD23B, RAI14, RAP1A, RAP2B, RAPGEF2, RASSF3, RBM12B, RBM25, RBM27, RBM47, RC3H2, RCBTB1, RCHY1, RCN1,
RCOR1, RDH10, REEP1, REEP5, REPS2, RETREG3, RFFL, RFK, RFX3, RIC1, RIDA, RIPOR2, RIT1, RNF111, RNF141, RNF144B, RNF146, RNF152, RNF217, RNF38, ROBO1, ROCK1, RPIA, RPL31, RPN2,
RPRD2, RPS10-NUDT3, RRAS2, RREB1, RRP15, RSBN1, RSPH3, RUNX1, RYBP, SACS, SAFB, SAFB2, SAMD8, SAMD9, SAMTOR, SATB1, SATB2, SBNO1, SCAF4, SCG5, SCN2A, SDCBP, SDHAF2, SEC14L1, SEC23A,
SEC23IP, SEC24A, SECISBP2, SEH1L, SELENOI, SEMA5A, SEMA6D, SENP6, SEPHS1, SEPTIN11, SEPTIN3, SERINC1, SERINC3, SERTAD4, SESN2, SESN3, SETD1B, SETD2, SETX, SF3B3, SFT2D1, SFXN5, SGK1, SGPP1, SH3BP5,
SHB, SHTN1, SIK2, SIKE1, SIPA1L1, SIRPA, SIX4, SKAP2, SLC16A6, SLC17A5, SLC1A1, SLC1A3, SLC25A24, SLC25A36, SLC25A4, SLC30A1, SLC30A4, SLC31A1, SLC38A2, SLC38A9, SLC39A10, SLC44A5, SLC4A10, SLC4A4, SLC5A3,
SLC71A1, SLC7A1, SLC7A11, SLC7A2, SLC7A6, SLC8A1, SLC9A1, SLC9A6, SLCO4C1, SMAD3, SMAD4, SMAD5, SMARCC1, SMCO4, SMG1, SMIM13, SMIM3, SMS, SMURF2, SNCA, SNRK, SNRPC, SNRPE, SNTB2, SNX24,
SNX27, SNX30, SNX5, SOWAHC, SOX5, SPCS3, SPIN4, SPOCK1, SPOPL, SPRY2, SPSB4, SPTSSB, SPTY2D1, SRPK1, SRPK2, SSBP2, SSH2, SSR1, ST6GALNAC3, ST7, STAM2, STAT5B, STEAP2, STK35, STK4,
STRN, STRN3, STT3B, STX12, STX17, STX3, SUCO, SV2A, SWT1, SYNE1, SYNJ1, SYS1, SYT4, TACC1, TADA1, TAF1D, TANK, TAOK1, TARDBP, TBC1D24, TBC1D4, TBC1D9, TBCA, TBX5, TCF4,
TCP11L1, TEAD1, TEK, TENM3, TENT5A, TET3, TFAM, TFPI2, TFRC, TGFA, TGFB2, TGFBR2, TGFBR3, TGIF1, THOC2, THRAP3, THRB, THSD4, TIA1, TIPARP, TJP1, TK2, TLE4, TLK1, TMA16,
TMCC3, TMED10, TMED5, TMED7, TMEM101, TMEM109, TMEM167A, TMEM170A, TMEM178B, TMEM182, TMEM245, TMEM263, TMEM33, TMEM38B, TMEM64, TMEM68, TMEM70, TMEM87B, TMOD2, TMOD3, TMPO, TNFAIP3, TNFRSF10B, TNKS2, TNPO1,
TNRC6A, TNRC6B, TNRC6C, TOB2, TOP1, TOP2B, TOPBP1, TOR1A, TOX, TOX3, TRAPPC2, TRAPPC6B, TRIB1, TRIM33, TRIM37, TRIOBP, TRMT10A, TRPS1, TRRAP, TSHZ3, TSLIG3A, TSNAX, TSPYL4, TTBK2, TTLL7,
TTPAL, TUSC2, TXLNG, TXNRD1, UBA6, UBAP2, UBE2D1, UBE2D3, UBE2G1, UBE2K, UBE2O, UBE2R2, UBE2V2, UBE4A, UBL3, UBN2, UBR3, UFM1, UHMK1, UNC13A, UQCC1, UQCR10, UQCRFS1, USO1, USP24,
USP28, USP46, USP53, USP9X, USP9Y, VAMP4, VAPA, VCAN, VCP, VCPIP1, VDAC1, VKORC1L1, VPS35, VPS50, VRK3, VTI1B, WAC, WASF2, WASF3, WASL, WBP2, WDFY1, WDR36, WDR37, WEE1,
WHAMM, WNK1, WSB1, WSCD1, WTAP, XIAP, XPNPEP3, XPO1, YES1, YOD1, YTHDF1, YTHDF3, YWHAE, YWHAG, YY1, ZBTB1, ZBTB11, ZBTB18, ZBTB2, ZBTB34, ZBTB37, ZBTB43, ZBTB44, ZC3H12C, ZC3H13,
ZC3H8, ZCCHC2, ZDBF2, ZDHHC17, ZEB1, ZFHX3, ZFHX4, ZFP62, ZHX1, ZIC1, ZIC2, ZIC5, ZKSCAN1, ZMYM2, ZNF100, ZNF107, ZNF114, ZNF117, ZNF138, ZNF141, ZNF189, ZNF207, ZNF208, ZNF212, ZNF226,
ZNF227, ZNF230, ZNF234, ZNF236, ZNF24, ZNF253, ZNF254, ZNF257, ZNF267, ZNF273, ZNF280C, ZNF286A, ZNF292, ZNF326, ZNF329, ZNF343, ZNF419, ZNF429, ZNF43, ZNF430, ZNF431, ZNF432, ZNF451, ZNF462, ZNF468,
ZNF469, ZNF493, ZNF506, ZNF518A, ZNF518B, ZNF525, ZNF569, ZNF579, ZNF585A, ZNF587, ZNF616, ZNF655, ZNF664, ZNF669, ZNF675, ZNF678, ZNF680, ZNF681, ZNF682, ZNF697, ZNF708, ZNF714, ZNF717, ZNF721, ZNF724,
ZNF730, ZNF732, ZNF737, ZNF765, ZNF786, ZNF805, ZNF91, ZNF92, ZNRF2, ZYG11B
